Organism: Mus musculus
Source: miEAA, miRPathDB GO Molecular function mature

microRNAs (1):
mmu-miR-496a-3p

microRNA set: GTPase binding
